Organism: Homo sapiens
Source: Enrichr library GTEx Aging Signatures 2021
Set type: genes differentially expressed between older and younger samples
Resource: https://gtexportal.org/

Up-regulated or higher (250):
ABHD15, ACNATP, ACOT12, ACOT6, ACSM2A, ADH1B, ADH1C, ADH4, ADH6, ADRA1A, AKR1D1, ALG1L1P, ANO1, ANXA13, APOL5, AQP4, ARHGAP42-AS1, ARID3C, ARSF, ART4, BBOX1, BHMT, BRIP1, C3orf85, CA14,
CAPN12, CARMIL3, CASR, CCT8P1, CES5A, CFAP74, CFHR1, CIMIP2A, CLVS1, CLXN, CMBL, CSP2, CSTL1, CXCL13, CYP1A1, CYP1A2, CYP2A6, CYP2A7, CYP2B7P, CYP2W1, CYP3A43, CYP4F60P, DAO, DIO1, DNMT3L,
DRD1, DSG4, EDAR, ERLNC1, ESRRG, ETNK2, EVPLL, FAM245A, FAM9B, FAXDC2, FBN3, FMO5, FOLH1B, FOXN4, FREM2, FTLP12, GABRP, GBA3, GBP7, GCK, GDPD4, GGTA2P, GH1, GLYAT, GNMT,
GOLGA6B, GPAM, GPHA2, GPR174, GREB1, GREM1-AS1, GSTA1, GSTA2, GSTM1, GXYLT1P6, HAO2, HAO2-IT1, HAPLN4, HCN3, HEPACAM, HNF4A-AS1, HORMAD2, HS1BP3-IT1, HS3ST4, IYD, JAKMIP2, KCNMA1-AS1, KRTAP10-6, LBX2, LGALS4,
LGSN, LINC00398, LINC00402, LINC00870, LINC00885, LINC00886, LINC01018, LINC01124, LINC01152, LINC01354, LINC01625, LINC01639, LINC01780, LINC01978, LINC01979, LINC02028, LINC02029, LINC02102, LINC02275, LINC02292, LINC02367, LINC02418, LINC02499, LINC02538, LINC02565,
LINC02608, LINC02753, LOC100128317, LOC100422398, LOC100507389, LOC100509620, LOC101927661, LOC101927745, LOC101927787, LOC101929427, LOC105375166, LOC105377267, LOC112268410, LOC158434, LOC283194, LOC284788, LOC730101, LRCOL1, LRRC36, LRRC37A5P, LRRTM4, MAB21L4, MAP3K2-DT, MGC27382, MIR1915HG,
MIR4290HG, MIR4500HG, MIR99AHG, MME, MOGAT2, MOGAT3, MRGPRF-AS1, MROH2A, MTCYBP21, MTIF2P1, MTND6P21, MYCNOS, MYEOV, MYO16, NCOA7-AS1, NECAB2, NOL4, NOX5, NR1I2, NR4A1AS, OLFM2, OLMALINC, OR7E29P, P2RX3, PCDH9-AS2,
PCDHA10, PKLR, PRAMENP, PRL, PTPRQ, PURPL, PZP, QRSL1P1, RAB26, RANBP3L, RDH12, RFPL4A, RGPD1, RHBG, RNA5SP46, RNASE13, RNU1-70P, RPL7AP15, RPS7P14, RTP3, SCD, SCG5, SCGN, SEPHS1P6, SERTM2,
SH2D6, SH3RF2, SKIDA1, SLC10A1, SLC17A4, SLC22A2, SLC2A14, SLC2A2, SLC34A1, SLC38A11, SLC3A1, SLC5A12, SLC5A9, SLC6A13, SLCO1B7, SLED1, SLITRK6, STPG3-AS1, SULT1E1, SULT2A1, SVOP, TAS2R60, TAS2R62P, TAT, TAT-AS1,
TENM2, TERB2, TERLR1, TEX26, TGFBR3L, THRSP, TMEFF2, TMEM105, TMEM132C, TNKS2-DT, TPSD1, TSHB, TSKU, TSKU-AS1, TSPAN8, UBTFL10, UGT2A3P7, UGT2B17, USH2A, VIPR1, VSNL1, ZIC1, ZIC4, ZNF385B, ZNF648

Down-regulated or lower (250):
ADAM12 ADAMTS9-AS1 ADGRE1 ADM AHNAK2 AKAP12 ALPK3 ANKRD33 APLN ARC ARFGEF3 ARGLU1-DT ARL14 ASCL4 AZU1 BATF3 BEX2 BIRC3 BPI C11orf91 C11orf96 C1QA C1QB C1QC C2CD4A
C2CD4B CALCA CCDC177 CCK CCL20 CCL7 CCL8 CCN4 CCNA1 CD177 CD300C CD300E CD5L CDKN3 CHP2 CHST6 CIDEC CILP2 CIMIP5 CLC CLEC4D COMP COXFA4L3 CR2 CRP
CRPP1 CYP19A1 CYP21A2 CYTOR DEFA3 DEFA4 DHRS13 DIO3 DKK1 DMBT1 DNER DUOXA2 DUSP5 ECEL1 EGF ELANE ERFE ERVMER34-1 EVA1A-AS FAM169BP FAM178B FAM43A FBN2 FCER1G FCGR1A
FCGR1CP FGF23 FOSL1 GAD1 GALR2 GNA15 GP9 GPR3 GPR84 GRAMD4 H2AC19 HBG2 HCG20 HIF1A-AS3 HK2 HMOX1 HOXB7 HPDL HTR7 ICAM1 IL20 IL2RA IL33R IL4I1 IL6
IRF4 ITLN2 KCNF1 KCNJ10 KCNK13 KCNK15 KISS1R KREMEN2 KRT16P6 KRT20 LBP LCN2 LIF LILRA4 LILRA5 LILRB2 LIMK2 LINC00313 LINC00520 LINC00525 LINC00628 LINC00877 LINC00887 LINC01303 LINC01993
LOC102724354 LOC117779438 LOC643709 LOC644135 LOX LRRC25 LUCAT1 LYPD1 MAP1LC3B2 MAPK4 MARCO MDFI MIR155HG MIR223HG MIR3142HG MMP1 MMP10 MMP3 MMP8 MPO MRAP2 MROH2B MS4A3 MS4A6E MSR1
MTCO3P29 MTHFD1L MTHFD2 MUC13 MYT1 NEFM NETO2 NKX2-8 NPIPA8 NPPB NPTX2 NXPH4 OLFM4 OLFML2B OR2W3 OTOF PCDH10 PCDH17 PFKP PLA2G2A PLA2G4D PLA2G7 PLAAT1 PLEKHN1 PNPLA5
POU4F1 PRSS56 PRSS57 PRTN3 PTGES PTX3 RAB33A RAB39A RAB3B RASD1 RELB RELT RETN RIMS2 RNASE3 RPS14P1 S100P SAA1 SAA2 SAA3P SAMSN1 SCTR-AS1 SEMA6B SERPINB2 SERPINE1
SH2D5 SIGLEC12 SLC30A3 SLC38A8 SLC46A2 SLC5A6 SLC7A1 SLC7A11 SLC7A11-AS1 SLCO4A1 SMIM32 SMN2 SMOX SOCS1 SOCS3 SOCS3-DT SOD2 SOX21 SP6 SPINK1 SPMIP3 SPOCD1 STAR STC2 STEAP1B
TAC1 TACR1 TCL1A TEAD4 TGFB3 TIMD4 TLCD3A TMEM163 TMEM200A TNFAIP6 TNFRSF12A TPBGL TREML3P TRIM31 TRIM40 TRIM61 TUBB3 TUBB6 ULBP1 VHLL VLDLR WNT9B WT1 WT1-AS YBX3

Gene list: GTEx Liver 20-29 vs 70-79
